Set: PMC2775119__F3
Species: Homo sapiens
Database: Harmonizome dataset PFOCR Pathway Figure Associations 2024
Description: Ciliary functions of cystoproteins: mechanosensation and cell cycle control (Pathway Figure Optical Character Recognition, )
Study: PMC2775119
Link: https://pfocr.wikipathways.org/figures/PMC2775119__F3.html
Set type: pathway
Association: protein-pathway associations extracted from figures in published literature
Measurement: association by literature curation

Genes (8):
CDK2, CDK6, CDK1, PC, CDK5, CDK4, IFT88, ID2
